centriole elongation
Danio rerio, Gene Ontology annotations

The centrosome organization process by which a centriole increases in length as part of the process of replication.

Identifier: GO:0061511
Parent terms: is a cell cycle process; part of centriole replication
Aspect: biological process
Evidence codes: IBA biological aspect of ancestor

Genes annotated directly (1):
- si:ch211-140l13.3 (si:ch211-140l13.3): involved in, IBA
